# oxidation-dependent protein catabolic process

Organism: Dictyostelium discoideum
Source: Gene Ontology annotations
Aspect: biological process
Evidence codes: IEA electronic annotation

The chemical reactions and pathways resulting in the breakdown of a protein or peptide by hydrolysis of its peptide bonds, initiated by the oxidation of one or more amino acid residues in the protein.

Genes annotated directly (2):
- DDB_G0278063 (peptidase S16, Lon protease family protein): involved in, IEA
- DDB_G0277307 (peptidase S16, Lon protease family protein): involved in, IEA

Identifier: GO:0070407
Synonyms: oxidation-dependent protein breakdown; oxidation-dependent protein catabolism; oxidation-dependent protein degradation; oxidation-dependent proteolysis; oxidized protein catabolic process
Parent terms: is a modification-dependent protein catabolic process
